Organism: Canis lupus familiaris
Source: Gene Ontology annotations
Aspect: biological process
Evidence codes: IEA electronic annotation

Genes annotated directly (3):
- CTNNB1 (catenin beta 1): involved in, IEA
- FZD1 (frizzled class receptor 1): involved in, IEA
- WNT1 (Wnt family member 1): involved in, IEA

GO term: astrocyte-dopaminergic neuron signaling
Cell-cell signaling that mediates the transfer of information from an astrocyte to a dopaminergic neuron.
Identifier: GO:0036520
Synonyms: astrocyte-dopaminergic neuron cell signaling
Parent terms: is a glial cell-neuron signaling
